Phenotype: decreased protein level at centromere outer repeat heterochromatin
Species: Schizosaccharomyces pombe
Database: PomBase single-locus phenotype annotations
Description: A cell phenotype in which the amount of a protein found associated with chromatin at the centromere outer repeat heterochromatin is lower than normal when the cell is in the vegetative growth phase of the life cycle.
Identifier: FYPO:0003681
Synonyms: decreased protein level at centromere otr; decreased protein level at centromere outer repeat chromatin; decreased protein level at centromere outer repeat during vegetative growth; decreased protein level at centromeric outer repeat region; reduced protein level at centromere outer repeat
Parent terms: is a decreased protein level during vegetative growth

Genes whose perturbation gives this phenotype (7):
- cut4 (anaphase-promoting complex platform subcomplex scaffold subunit Apc1): cut4- (unknown, Not assayed or wild type, Chromatin immunoprecipitation experiment) PMID:19117951; cut4-553 (unknown, Not assayed or wild type, Chromatin immunoprecipitation experiment) PMID:19117951
- nuc2 (anaphase-promoting complex TPR lobe subcomplex subunit Apc3): nuc2- (unknown, Not assayed or wild type, Chromatin immunoprecipitation experiment) PMID:19117951
- cut9 (anaphase-promoting complex TPR lobe subcomplex subunit Cut9/Apc6): cut9-665 (amino_acid_mutation, Not assayed or wild type, Chromatin immunoprecipitation experiment) PMID:19117951
- mas5 (DNAJ domain-containing protein Mas5): mas5delta (deletion, Chromatin immunoprecipitation experiment) PMID:29866182
- swi6 (heterochromatin (HP1) family chromodomain protein Swi6): swi6delta (deletion, Chromatin immunoprecipitation experiment) PMID:19117951
- hsp90 (Hsp90 chaperone): hsp90-A4 (amino_acid_mutation, Not assayed or wild type, Chromatin immunoprecipitation experiment) PMID:29866182
- snu4 (ncRNA): prp13-1 (nucleotide_mutation, Not assayed or wild type, Chromatin immunoprecipitation experiment) PMID:20018856
